Drugs and their targets in the Therapeutic Target Database (DSigDB)
Organism: Homo sapiens
Each line gives the genes, then the name.

activator of CALY -> Apomorphine HCl
activator of CALY -> A 77636
activator of CALY -> Indolophenanthridine
drug s of CAMP -> Adehl
inhibitor of CASP1 -> Ac-Yvad-cho
inhibitor of CASP1 -> CHEMBL159822
inhibitor of CASP1 -> YVAD
inhibitor of CASP1 -> CHEMBL320954
inhibitor of CASP1, CASP3, CASP8 -> Pralnacasan
inhibitor of CASP3 -> 1,3,4(2H)-Isoquinolinetrione, 2-(2-propenyl)-
inhibitor of CASP3 -> 2-phenethylisoquinoline-1,3,4-trione
inhibitor of CASP3 -> Ac-DEVD-CHO
inhibitor of CASP3 -> 21640-35-7
inhibitor of CASP3 -> 2-(4-METHOXY-BENZYL)-ISOQUINOLINE-1,3,4-TRIONE
inhibitor of CASP3 -> CPP32/Apopain Inhibitor
inhibitor of CASP3 -> 1H-Azepine, 1-[(2,3-dihydro-2,3-dioxo-1H-indol-5-yl)sulfonyl]hexahydro-
inhibitor of CASP3 -> Isatin Sulfonamide 20
inhibitor of CASP3 -> 2-methylisoquinoline-1,3,4-trione
inhibitor of CASP3 -> Isatin Sulfonamide 19
inhibitor of CASP3 -> 5-piperidin-1-ylsulfonyl-1H-indole-2,3-dione
inhibitor of CASP3 -> 2-(4-FLUORO-BENZYL)-ISOQUINOLINE-1,3,4-TRIONE
inhibitor of CASP3, CASP6, CASP8 -> 1,3,4(2H)-Isoquinolinetrione
inhibitor of CASP6 -> Ac-VEID-CHO
inhibitor of CASP8 -> CHEMBL478695
inhibitor of CASP9 -> AGN-PC-0687A0
antagonist of CASR; drug s of CASR -> Ronacaleret
agonist of CASR -> Tecalcet hydrochloride
agonist of CASR; drug s of CASR -> Cinacalcet
inhibitor of CASR -> CHEMBL180336
inhibitor of CASR -> CHEMBL180391
inhibitor of CCKAR -> CHEMBL440259
antagonist of CCKAR -> asperlicin
inhibitor of CCKAR -> CHEMBL558614
antagonist of CCKAR -> Lorglumide
inhibitor of CCKAR -> VL-0395
inhibitor of CCKAR -> CHEMBL386304
inhibitor of CCKAR -> CHEMBL9312
antagonist of CCKAR; drug s of CCKAR -> Dexloxiglumide
agonist of CCKAR; drug s of CCKAR -> UNII-6YF0SHR37T
antagonist of CCKAR; drug s of CCKAR -> Lintitript
